Organism: Homo sapiens
Source: ChEA3 tissue library, lung
Content: genes co-expressed with the factor in samples of this tissue

Co-expressed genes (300):
MEP1A RP11-566F5.2 CH17-262O2.2 MARK3P1 RP11-385M4.3 EIF4E2P1 CICP22 GABARAPL3 TAS2R40 RP11-293B20.2 IHH RP5-966M1.7 CDHR5 APOB KLHL2P1 ISX IGKV2D-24 SLC9A5 RP11-91K8.4 NRN1L PHGR1 RP11-342F17.2 PKMP3 RP11-507K13.4 IGHV3OR16-10
CHGA TMUB2 IGHV4-28 RP1-47A17.1 GTF2IP3 CHUK AC097713.5 RP11-229P13.27 CHCHD4P5 CTD-2410N18.5 ASCL5 CYP2W1 HIGD2B SLC26A3 TMED10P1 TDRD9 CTAGE12P PCK1 RP11-435I10.5 PDCD5P1 CLRN3 AC008265.2 CDH17 MYO1A CILP2
RHOT1P1 CT45A9 CT45A2 ECHDC3 DHH CT45A8 EPS8L3 VN1R37P IGHV3-74 CTAGE3P RP11-656G20.1 RP11-195F19.5 RNF113B STAG3L1 AD000671.6 AC006548.26 HIC2 CTB-60B18.15 BNIP3P9 RPS16P5 VIL1 CDX1 PES1 UNC93A TRBV5-1
CGB8 PRAP1 MYO7B RP11-729L2.2 RPL12P8 DIO1 SPPL2B RABGGTB SLC39A5 GBX1 AC073610.5 ZPR1P1 MUC17 CLCA1 RPL36AP13 EMC3-AS1 IL22RA1 DKC1 GUCY2C NANOS3 TRAV22 METTL1 RP11-514O12.4 PROCA1 RAMAC
RPL23A RAP1GAP2 CBX3P4 AC006033.22 SERPINA4 RP11-677N16.1 KRT1 ENPP7P2 PLK5 TRMT1 IL17A SPMIP8 BNIP5 RP11-440G2.2 AC241585.1 RP11-51L5.5 CGB1 SLC25A20 IGHV3-13 CTAGE10P AMH CYP2B6 NOP56 TM4SF5 APOA1
ECSIT HSPD1P10 MBD3L4 CTB-60B18.6 PRR3 NDUFS7 LRRC37A17P MTTP SLC17A4 MORF4L1P5 QRSL1P1 GGTLC3 CIMAP1D ZNF324B A1CF CCDC185 RP11-84C10.1 UGT2A3 RP11-626I20.2 HMGCS2 AC008268.2 GPER1 POFUT1 AC000095.9 VN1R28P
TMEM52 COTL1 CTD-2182N23.1 PRSS3P2 IGHV3-37 ADISSP NR1I2 TRBV12-1 RP11-542C16.2 PRSS1 IDSP1 OOEP GUSBP6 HMGB3P4 RP11-262H14.5 C16orf86 DUS3L SLC26A6 ZNF761 RSL24D1P1 RP11-701H24.9 MTATP6P16 TBC1D22A RP11-540D14.8 LGALS4
GNL3 QRICH1 TRIM6 CT45A1 NPM1P14 CGB5 ZNF560 C22orf42 TRIM28 ZNF841 TPTE2P5 SLC6A19 TAC1 IGKV3D-15 CLUH IGF2 TFF1 NOXO1 C2orf72 SOWAHA DUSP9 PANK2 PEX7 ERVV-2 ANKRD33
HSPA13 ZNF525 PRSS2 ZNF883 GPHRA TFF2 GATAD2A LRFN4 MUTYH PKDREJ DPP9 CARM1 WNT9A PRR14L CD6 CDX2 BRAT1 GPAT2 CH17-385C13.2 RP11-302M6.4 HNRNPA1P6 TACR3 RAVER1 CFL1P2 ZFP36L2
SGK2 C19orf48P STK32C ZNF676 BTBD6P1 ESPNL EIF3B FMC1 TSPEAR MAGEB10 MTCO2P16 IMPDH1 SCAND3 RPL13 TRIM25 ELOVL6 MRPS12 GNPAT EIF4A1 RP11-1223D19.2 BIN3 HPDL RCE1 ADRB2 CTD-2135J3.4
SH3KBP1 NOLC1 POLRMT RP11-413E1.2 RNF32 FABP5P11 NF2 MUC13 ZNF432 RP11-166B2.1 AL358113.1 TAF1D ZBTB32 CXorf58 SULT1C3 PLEKHG4 TMIE RP1-209B9.2 CLCF1 GEMIN4 PPP6R1 DYNLT3P1 SRGAP2D TRAV8-6 CYB5D2
XAGE1B POTEF MTHFD1P1 AC005838.2 RPS6KA4 PIGZ RPUSD1 GLS RPSA ZC3HAV1 RP5-1059H15.1 FBXL22 TTLL13 RUMY3 KRI1 RPS2 STK35 PELP1 NPC1L1 H3-7 RANBP1 EIF5A MSTO1 LAG3 KB-67B5.12

Transcription factor: CREB3L3 (cAMP responsive element binding protein 3 like 3)
